# pyrimidine ribonucleotide biosynthetic process (GO:0009220)

Organism: Homo sapiens
Source: miEAA, GO Annotations indirect mature

microRNAs (158):
hsa-miR-665, hsa-miR-377-5p, hsa-miR-219a-2-3p, hsa-miR-30b-3p, hsa-miR-143-3p, hsa-miR-30c-1-3p, hsa-miR-4740-3p, hsa-miR-302d-3p, hsa-miR-3127-3p, hsa-miR-4703-3p, hsa-miR-6506-5p, hsa-miR-623, hsa-miR-7152-5p, hsa-miR-550a-5p, hsa-miR-6756-3p, hsa-miR-106a-5p, hsa-miR-5690, hsa-miR-484, hsa-miR-944, hsa-miR-7852-3p, hsa-miR-4524a-3p, hsa-miR-6747-3p, hsa-miR-10a-5p, hsa-miR-648, hsa-miR-550a-3-5p,
hsa-miR-1200, hsa-miR-512-3p, hsa-miR-6832-3p, hsa-miR-6734-3p, hsa-miR-4755-5p, hsa-miR-4680-3p, hsa-miR-372-5p, hsa-miR-8485, hsa-miR-6799-5p, hsa-miR-485-5p, hsa-miR-561-3p, hsa-miR-519b-3p, hsa-miR-4722-5p, hsa-miR-4455, hsa-miR-887-5p, hsa-miR-3140-5p, hsa-miR-609, hsa-miR-455-3p, hsa-miR-5089-5p, hsa-miR-17-5p, hsa-miR-373-5p, hsa-miR-3929, hsa-miR-3171, hsa-miR-101-5p, hsa-miR-6746-5p,
hsa-miR-6772-5p, hsa-miR-192-5p, hsa-miR-548at-5p, hsa-miR-211-5p, hsa-miR-6771-5p, hsa-miR-520b-3p, hsa-miR-372-3p, hsa-miR-520c-3p, hsa-miR-4478, hsa-miR-615-3p, hsa-miR-6893-5p, hsa-miR-219b-3p, hsa-miR-1271-3p, hsa-miR-130b-3p, hsa-miR-6884-5p, hsa-miR-378a-5p, hsa-miR-6785-5p, hsa-miR-494-3p, hsa-miR-6086, hsa-miR-373-3p, hsa-miR-940, hsa-miR-5694, hsa-miR-1910-5p, hsa-miR-3613-3p, hsa-miR-5006-3p,
hsa-miR-515-3p, hsa-miR-1827, hsa-miR-520e-3p, hsa-miR-302c-3p, hsa-miR-548t-5p, hsa-miR-30c-2-3p, hsa-miR-6088, hsa-miR-1910-3p, hsa-miR-6776-5p, hsa-miR-34a-5p, hsa-miR-4768-3p, hsa-miR-374b-5p, hsa-miR-149-3p, hsa-miR-6511a-5p, hsa-miR-6778-3p, hsa-miR-5692a, hsa-miR-3157-3p, hsa-miR-302e, hsa-miR-3689b-3p, hsa-miR-520a-3p, hsa-miR-1273h-5p, hsa-miR-2114-5p, hsa-miR-371a-5p, hsa-miR-6788-5p, hsa-miR-93-5p,
hsa-miR-4728-5p, hsa-miR-6808-5p, hsa-miR-3074-5p, hsa-miR-20b-5p, hsa-miR-16-5p, hsa-miR-519c-3p, hsa-miR-5589-5p, hsa-miR-6883-5p, hsa-miR-18b-3p, hsa-miR-302a-3p, hsa-miR-1247-3p, hsa-miR-874-3p, hsa-miR-4719, hsa-miR-7160-5p, hsa-miR-4691-3p, hsa-miR-302b-3p, hsa-miR-20a-5p, hsa-miR-5588-3p, hsa-miR-519a-3p, hsa-miR-7977, hsa-miR-4725-5p, hsa-miR-204-5p, hsa-miR-548az-5p, hsa-miR-6838-3p, hsa-miR-33b-3p,
hsa-miR-3689c, hsa-miR-4722-3p, hsa-miR-520d-3p, hsa-miR-1976, hsa-miR-890, hsa-miR-371b-5p, hsa-miR-619-5p, hsa-miR-526b-3p, hsa-miR-4708-5p, hsa-miR-4257, hsa-miR-3177-5p, hsa-miR-519e-3p, hsa-miR-3689a-3p, hsa-miR-302f, hsa-miR-298, hsa-miR-5590-3p, hsa-miR-519d-3p, hsa-miR-6779-5p, hsa-miR-26b-5p, hsa-miR-548n, hsa-miR-6780a-5p, hsa-miR-4770, hsa-miR-5088-3p, hsa-miR-6727-3p, hsa-miR-616-5p,
hsa-miR-3124-3p, hsa-miR-4649-3p, hsa-miR-7106-5p, hsa-miR-215-5p, hsa-miR-590-3p, hsa-miR-10b-5p, hsa-miR-142-5p, hsa-miR-106b-5p
